microRNA set: response to acetylcholine (GO:1905144)
Species: Homo sapiens
Database: miEAA, GO Annotations indirect mature

microRNAs (14):
hsa-miR-1291, hsa-miR-30c-1-3p, hsa-miR-30c-2-3p, hsa-miR-3192-5p, hsa-miR-335-5p, hsa-miR-4292, hsa-miR-514b-5p, hsa-miR-6731-5p, hsa-miR-6775-3p, hsa-miR-6788-5p, hsa-miR-6791-5p, hsa-miR-6873-5p, hsa-miR-6878-5p, hsa-miR-8085
